Gene list: PMC5678157-41598 2017 15347 MOESM4 ESM.xls-hiPSCs Vs hESCs down-Unnamed 0
Species: Homo sapiens
Database: Enrichr library Rummagene signatures
Study: PMC5678157
Set type: gene sets mined from supplementary tables of open-access papers
Resource: https://rummagene.com/

Labelled down (42):
- ADAM10 (ADAM metallopeptidase domain 10)
- ATP5F1A (ATP synthase F1 subunit alpha)
- ATP5F1C (ATP synthase F1 subunit gamma)
- ATP5MF (ATP synthase membrane subunit f)
- ATP5MG (ATP synthase membrane subunit g)
- ATP5MGL (ATP synthase membrane subunit g like)
- ATP5PB (ATP synthase peripheral stalk-membrane subunit b)
- ATP5PD (ATP synthase peripheral stalk subunit d)
- ATP6V0C (ATPase H+ transporting V0 subunit c)
- COX4I1 (cytochrome c oxidase subunit 4I1)
- COX5A (cytochrome c oxidase subunit 5A)
- COXFA4 (cytochrome c oxidase associated subunit FA4)
- CYC1 (cytochrome c1)
- GAPDH (glyceraldehyde-3-phosphate dehydrogenase)
- HSPD1 (heat shock protein family D (Hsp60) member 1)
- LDHA (lactate dehydrogenase A)
- LDHB (lactate dehydrogenase B)
- MTX1 (metaxin 1)
- NDUFA9 (NADH:ubiquinone oxidoreductase subunit A9)
- NDUFB4 (NADH:ubiquinone oxidoreductase subunit B4)
- NDUFB6 (NADH:ubiquinone oxidoreductase subunit B6)
- NDUFC2 (NADH:ubiquinone oxidoreductase subunit C2)
- NDUFC2-KCTD14 (NDUFC2-KCTD14 readthrough)
- SAMM50 (SAMM50 sorting and assembly machinery component)
- SDHC (succinate dehydrogenase complex subunit C)
- SLC16A1 (solute carrier family 16 member 1)
- SLC25A5 (solute carrier family 25 member 5)
- TIMM44 (translocase of inner mitochondrial membrane 44)
- TIMM50 (translocase of inner mitochondrial membrane 50)
- TOMM20 (translocase of outer mitochondrial membrane 20)
- TOMM22 (translocase of outer mitochondrial membrane 22)
- TOMM5 (translocase of outer mitochondrial membrane 5)
- TOMM7 (translocase of outer mitochondrial membrane 7)
- TOMM70 (translocase of outer mitochondrial membrane 70)
- UQCRC1 (ubiquinol-cytochrome c reductase core protein 1)
- UQCRC2 (ubiquinol-cytochrome c reductase core protein 2)
- UQCRFS1 (ubiquinol-cytochrome c reductase, Rieske iron-sulfur polypeptide 1)
- UQCRFS1P1 (ubiquinol-cytochrome c reductase, Rieske iron-sulfur polypeptide 1 pseudogene 1)
- UQCRQ (ubiquinol-cytochrome c reductase complex III subunit VII)
- VDAC1 (voltage dependent anion channel 1)
- VDAC2 (voltage dependent anion channel 2)
- VDAC3 (voltage dependent anion channel 3)
